Disease: Alagille syndrome
Species: Mus musculus
Database: Alliance of Genome Resources disease annotations
Description: A liver disease that is characterized by an accumulation of bile in the liver resulting from a reducted number of liver small bile ducts.
Identifier: DOID:9245
Synonyms: AHD; Alagille's syndrome; Alagille-Watson syndrome; ALGS; arteriohepatic dysplasia; Arteriohepatic Dysplasia (AHD)
Parent terms: is a congenital heart disease; is a intrahepatic cholestasis; is a syndrome; is a Multiple Abnormalities
Evidence codes: IEA electronic annotation; TAS traceable author statement

Associated genes (2):
- Notch2 (notch 2): implicated via orthology, IEA based on NOTCH2 (Hsa)
- Jag1 (jagged 1): implicated, TAS (Jag1<Mhdahtu>) PMID:11259677; TAS (Jag1<tm2Grid>) PMID:22156581; TAS (Jag1<tm1Frad>) PMID:21062863; 2 more | implicated via orthology, IEA based on JAG1 (Hsa)

Shown not to apply (1):
- Jag1 : not implicated, TAS (Jag1<tm1Grid>) PMID:10196361
